GO term: phosphotransferase activity, for other substituted phosphate groups
Species: Homo sapiens
Database: Gene Ontology annotations
Description: Catalysis of the transfer of a substituted phosphate group, other than diphosphate or nucleotidyl residues, from one compound (donor) to a another (acceptor).
Identifier: GO:0016780
Parent terms: is a transferase activity, transferring phosphorus-containing groups
Child terms with annotated genes: ceramide phosphoethanolamine synthase activity (3); UDP-N-acetylglucosamine-dolichyl-phosphate N-acetylglucosaminephosphotransferase activity (1); UDP-N-acetylglucosamine-lysosomal-enzyme N-acetylglucosaminephosphotransferase activity (2); holo-[acyl-carrier-protein] synthase activity (1); CDP-alcohol phosphatidyltransferase activity (7); phosphatidyltransferase activity (1); sphingomyelin synthase activity (3); 1-alkenyl-2-acylglycerol choline phosphotransferase activity (1); ceramide cholinephosphotransferase activity (3); mannose-ethanolamine phosphotransferase activity (3); L-serine-phosphatidylethanolamine phosphatidyltransferase activity (2); L-serine-phosphatidylcholine phosphatidyltransferase activity (1)
Aspect: molecular function
Evidence codes: IBA biological aspect of ancestor; IDA direct assay; IEA electronic annotation; TAS traceable author statement

Genes annotated directly (3):
- FKTN (fukutin): enables, IDA PMID:26923585; IDA PMID:27194101; IDA PMID:29477842; TAS; 1 more
- FKRP (fukutin related protein): enables, IDA PMID:26923585; IDA PMID:27194101; IDA PMID:29477842; IDA PMID:31949166; 1 more
- PIGG (phosphatidylinositol glycan anchor biosynthesis class G (EMM blood group)): enables, TAS

Genes annotated directly: enables, IEA (9):
CDIPT, CEPT1, CHPT1, CRLS1, DPAGT1, SAMD8, SELENOI, SGMS1, SGMS2

Complexes and other annotated entities (1):
- Fukutin-FKRP-TMEM5 multienzyme complex: enables, IDA PMID:29477842

Further genes annotated to more specific terms (8):
AASDHPPT, CDS1, GNPTAB, PGS1, PIGN, PIGO, PTDSS1, PTDSS2
